Organism: Saccharomyces cerevisiae S288C
Source: Saccharomyces Genome Database phenotype annotations

Genes whose perturbation gives this phenotype (94):
- PSY2 (Psy2p): null, systematic mutation set PMID:12140549
- SIF2 (Sif2p): null, systematic mutation set PMID:12140549
- YDL023C: null, systematic mutation set PMID:12140549
- POT1 (acetyl-CoA C-acyltransferase): null, systematic mutation set PMID:12140549
- RCY1 (Rcy1p): null, systematic mutation set PMID:12140549
- RIM101 (alkaline-responsive transcriptional regulator RIM101): null, systematic mutation set PMID:12140549
- TPO3 (spermine transporter): null, systematic mutation set PMID:12140549
- HFM1 (DNA helicase): null, systematic mutation set PMID:12140549
- SNF8 (ESCRT-II subunit protein SNF8): null, systematic mutation set PMID:12140549
- PMP3 (Pmp3p): null, systematic mutation set PMID:12140549
- VPS36 (ESCRT-II subunit protein VPS36): null, systematic mutation set PMID:12140549
- GCS1 (GTPase-activating protein GCS1): null, systematic mutation set PMID:12140549
- SWM2 (Swm2p): null, systematic mutation set PMID:12140549
- SER2 (phosphoserine phosphatase): null, systematic mutation set PMID:12140549
- UBX2 (Ubx2p): null, systematic mutation set PMID:12140549
- RCN1 (Rcn1p): null, systematic mutation set PMID:12140549
- THI6 (bifunctional hydroxyethylthiazole kinase/thiamine-phosphate diphosphorylase): null, systematic mutation set PMID:12140549
- RIM21 (Rim21p): null, systematic mutation set PMID:12140549
- SND2 (Snd2p): null, systematic mutation set PMID:12140549
- CIR2 (electron-transferring-flavoprotein dehydrogenase): null, systematic mutation set PMID:12140549
- HAL5 (protein kinase HAL5): null, systematic mutation set PMID:12140549
- MAY24 (May24p): null, systematic mutation set PMID:12140549
- VPS25 (ESCRT-II subunit protein VPS25): null, systematic mutation set PMID:12140549
- IES1 (Ies1p): null, systematic mutation set PMID:12140549
- MDM38 (ribosome-binding protein MDM38): null, systematic mutation set PMID:12140549
- SNF7 (ESCRT-III subunit protein SNF7): null, systematic mutation set PMID:12140549
- HOM2 (aspartate-semialdehyde dehydrogenase): null, systematic mutation set PMID:12140549
- HPC2 (Hpc2p): null, systematic mutation set PMID:12140549
- PHO13 (4-nitrophenylphosphatase): null, systematic mutation set PMID:12140549
- BRR1 (Brr1p): null, systematic mutation set PMID:12140549
- ARO2 (bifunctional chorismate synthase/riboflavin reductase): null, systematic mutation set PMID:12140549
- ABZ2 (aminodeoxychorismate lyase ABZ2): null, systematic mutation set PMID:12140549
- MOD5 (tRNA dimethylallyltransferase): null, systematic mutation set PMID:12140549
- MTC2 (Mtc2p): null, systematic mutation set PMID:12140549
- JHD2 (histone demethylase): null, systematic mutation set PMID:12140549
- RNH70 (Rnh70p): null, systematic mutation set PMID:12140549
- HIR3 (Hir3p): null, systematic mutation set PMID:12140549
- GTT2 (glutathione transferase GTT2): null, systematic mutation set PMID:12140549
- ERG2 (C-8 sterol isomerase ERG2): null, systematic mutation set PMID:12140549
- SAT4 (serine/threonine protein kinase SAT4): null, systematic mutation set PMID:12140549
- CNB1 (calcineurin regulatory subunit B): null, systematic mutation set PMID:12140549
- SER1 (O-phospho-L-serine:2-oxoglutarate transaminase): null, systematic mutation set PMID:12140549
- HIR1 (Hir1p): null, systematic mutation set PMID:12140549
- RTT10 (tRNA (34-2'-O)-methyltransferase regulator RTT10): null, systematic mutation set PMID:12140549
- CAF40 (CCR4-NOT core subunit CAF40): null, systematic mutation set PMID:12140549
- YKR073C (uncharacterized protein): null, systematic mutation set PMID:12140549
- RIM20 (Rim20p): null, systematic mutation set PMID:12140549
- YGR237C (uncharacterized protein): null, systematic mutation set PMID:12140549
- YOR342C (uncharacterized protein): null, systematic mutation set PMID:12140549
- DFG16 (Dfg16p): null, systematic mutation set PMID:12140549
- THR1 (homoserine kinase): null, systematic mutation set PMID:12140549
- YOR029W (uncharacterized protein): null, systematic mutation set PMID:12140549
- CDC50 (aminophospholipid translocase regulatory protein CDC50): null, systematic mutation set PMID:12140549
- RIM8 (Rim8p): null, systematic mutation set PMID:12140549
- NPP1 (nucleotide diphosphatase/phosphodiesterase NPP1): null, systematic mutation set PMID:12140549
- IMP21 (Imp21p): null, systematic mutation set PMID:12140549
- GPD1 (glycerol-3-phosphate dehydrogenase (NAD(+)) GPD1): null, systematic mutation set PMID:12140549
- MAL31 (maltose permease): null, systematic mutation set PMID:12140549
- YOR008C-A (uncharacterized protein): null, systematic mutation set PMID:12140549
- YJR154W (uncharacterized protein): null, systematic mutation set PMID:12140549
- HOM6 (homoserine dehydrogenase): null, systematic mutation set PMID:12140549
- HOM3 (aspartate kinase): null, systematic mutation set PMID:12140549
- CRZ1 (DNA-binding transcription factor CRZ1): null, systematic mutation set PMID:12140549
- STE50 (Ste50p): null, systematic mutation set PMID:12140549
- PEF1 (Pef1p): null, systematic mutation set PMID:12140549
- HOG1 (mitogen-activated protein kinase HOG1): null, systematic mutation set PMID:12140549
- SNX4 (Snx4p): null, systematic mutation set PMID:12140549
- SRO7 (Rab GTPase-binding protein SRO7): null, systematic mutation set PMID:12140549
- PBS2 (mitogen-activated protein kinase kinase PBS2): null, systematic mutation set PMID:12140549
- MCK1 (serine/threonine/tyrosine protein kinase MCK1): null, systematic mutation set PMID:12140549
- DRS2 (aminophospholipid-translocating P4-type ATPase DRS2): null, systematic mutation set PMID:12140549
- IRA2 (Ras GTPase activating protein IRA2): null, systematic mutation set PMID:12140549
- AVL9 (Avl9p): null, systematic mutation set PMID:12140549
- STP22 (ubiquitin-binding ESCRT-I subunit protein STP22): null, systematic mutation set PMID:12140549
- ZNG1 (GTP-dependent zinc transferase): null, systematic mutation set PMID:12140549
- PXP2 (Pxp2p): null, systematic mutation set PMID:12140549
- MTC6 (Mtc6p): null, systematic mutation set PMID:12140549
- ADO1 (adenosine kinase): null, systematic mutation set PMID:12140549
- CHS5 (Chs5p): null, systematic mutation set PMID:12140549
- MTC4 (Mtc4p): null, systematic mutation set PMID:12140549
- RTT103 (Rtt103p): null, systematic mutation set PMID:12140549
- RTT106 (Rtt106p): null, systematic mutation set PMID:12140549
- YCR087W: null, systematic mutation set PMID:12140549
- GIS4 (Gis4p): null, systematic mutation set PMID:12140549
- VPS52 (Vps52p): null, systematic mutation set PMID:12140549
- RIM13 (Rim13p): null, systematic mutation set PMID:12140549
- PDE2 (3',5'-cyclic-nucleotide phosphodiesterase PDE2): null, systematic mutation set PMID:12140549
- YFL012W-A: null, systematic mutation set PMID:12140549
- TRK1 (Trk1p): null, systematic mutation set PMID:12140549
- THR4 (threonine synthase THR4): null, systematic mutation set PMID:12140549
- YGR122W (uncharacterized protein): null, systematic mutation set PMID:12140549
- VPS28 (ESCRT-I subunit protein VPS28): null, systematic mutation set PMID:12140549
- NPR1 (serine/threonine protein kinase NPR1): null, systematic mutation set PMID:12140549
- YMR209C (uncharacterized protein): null, systematic mutation set PMID:12140549

Phenotype: competitive fitness: decreased (sodium chloride)
Parent terms: is a competitive fitness: decreased
